Increased circulating 18-hydroxycortisone level
Homo sapiens, Human Phenotype Ontology gene annotations

An abnormally elevated concentration of 18-Hydroxycorticosterone level in the blood circulation.

Identifier: HP:0020200
Parent terms: is a Abnormal circulating 18-hydroxycorticosterone level

Genes with this phenotype in their diseases (1):
- CYP11B2 (cytochrome P450 family 11 subfamily B member 2): corticosterone methyloxidase type 2 deficiency (OMIM:610600, 1/1)
